mitochondrial transcription
Homo sapiens, Harmonizome dataset GO Biological Process Annotations 2023

The synthesis of RNA from a mitochondrial DNA template, usually by a specific mitochondrial RNA polymerase. (Gene Ontology, GO_0006390)

Link: http://amigo.geneontology.org/amigo/term/GO_0006390
Set type: biological process
Association: gene-biological process associations from curated gene annotations
Measurement: association by literature curation

Genes (13):
- FOXO3 (forkhead box O3)
- MRPL12 (mitochondrial ribosomal protein L12)
- MTERF1 (mitochondrial transcription termination factor 1)
- MTERF2 (mitochondrial transcription termination factor 2)
- MTERF3 (mitochondrial transcription termination factor 3)
- MTERF4 (mitochondrial transcription termination factor 4)
- POLRMT (RNA polymerase mitochondrial)
- SLC25A33 (solute carrier family 25 member 33)
- TEFM (transcription elongation factor, mitochondrial)
- TFAM (transcription factor A, mitochondrial)
- TFB1M (transcription factor B1, mitochondrial)
- TFB2M (transcription factor B2, mitochondrial)
- TWNK (twinkle mtDNA helicase)
